Organism: Homo sapiens
Source: Harmonizome dataset DISEASES Text-mining Gene-Disease Association Evidence Scores
Set type: disease
Association: gene-disease associations from automated text-mining of biomedical literature
Measurement: association by text-mining

Genes (9):
HSD11B2, NR3C2, HSD11B1, REN, HSD17B6, CLCNKB, CYP7A1, NR3C1, POMC

Gene list: steroid inherited metabolic disorder
A lipid metabolism disorder that involves defects in steroid metabolism. (Human Disease Ontology, DOID_1701)
